Organism: Bos taurus
Source: Gene Ontology annotations
Aspect: cellular component
Evidence codes: IBA biological aspect of ancestor; IDA direct assay; IEA electronic annotation; ISO sequence orthology; ISS sequence or structural similarity

Genes annotated directly (7):
- ABHD11 (abhydrolase domain containing 11): part of, ISS
- BCKDK: part of, ISS
- OGDH: part of, ISS; IBA; IEA
- KAT2A (lysine acetyltransferase 2A): colocalizes with, IEA
- KGD4: part of, IDA PMID:36854377; ISO; IBA; IEA
- DLD: part of, IBA; IEA
- DLST (dihydrolipoamide S-succinyltransferase): part of, IEA; ISS

GO term: oxoglutarate dehydrogenase complex
A multi-enzyme complex that catalyzes the oxidative decarboxylation of alpha-ketoglutarate (also known as 2-oxoglutarate) to form succinyl-CoA. The complex comprises multiple copies of three enzymes referred to as E1, E2 and E3: oxoglutarate dehydrogenase (lipoamide) (E1), dihydrolipoamide S-succinyltransferase (E2) and dihydrolipoamide dehydrogenase (E3). Additional proteins may also be present.
Identifier: GO:0045252
Synonyms: alpha-ketoglutarate dehydrogenase complex; dihydrolipoamide S-succinyltransferase complex; KGDHC
Parent terms: is a tricarboxylic acid cycle heteromeric enzyme complex; is a alpha-ketoacid dehydrogenase complex; is a transferase complex
